# Norovirus Hu/Norwalk/10328/2010/VNM capsid protein VP1 (gene: VP1)

Organism: Homo sapiens
Source: Enrichr library Virus-Host PPI P-HIPSTer 2020
Set type: human proteins that interact, or are predicted to interact, with a virus or viral protein
Resource: http://phipster.org/

Genes (39):
LILRB2, EP300, AP2A1, YWHAG, IGSF8, TARS1, NPM1, APP, GRB2, FN1, SFN, FLNA, KIR3DS1, ARHGEF4, TERF1, BAG3, MSN, TERF2, UBD, PFAS, GAPDH, CSNK2A1, STAT1, YWHAZ, BRCA1,
UBC, CD8A, YWHAQ, ATM, LILRB1, SRC, STAT3, YWHAE, SQSTM1, EZR, ITGA4, VCAM1, YWHAH, YWHAB
